GO term: ovarian follicle atresia
Species: Rattus norvegicus
Database: Gene Ontology annotations
Description: A periodic process in which immature ovarian follicles degenerate and are subsequently re-absorbed.
Identifier: GO:0001552
Parent terms: is a developmental process involved in reproduction; part of female gonad development
Aspect: biological process
Evidence codes: IDA direct assay; IEP expression pattern; ISO sequence orthology; ISS sequence or structural similarity

Genes annotated directly (5):
- Acsbg1 (acyl-CoA synthetase bubblegum family member 1): involved in, IEP PMID:16469493
- Fas (Fas cell surface death receptor): involved in, IEP PMID:8612534
- Hyal3 (hyaluronidase 3): involved in, ISS; ISO
- Nefh (neurofilament heavy chain): involved in, IDA PMID:22315443
- Phb1 (prohibitin 1): involved in, IEP PMID:15028627
